SRSF2
Homo sapiens, Harmonizome dataset Pathway Commons Protein-Protein Interactions

serine/arginine-rich splicing factor 2. The protein encoded by this gene is a member of the serine/arginine (SR)-rich family of pre-mRNA splicing factors, which constitute part of the spliceosome. Each of these factors contains an RNA recognition motif (RRM) for binding RNA and an RS domain for binding other proteins. The RS domain is rich in serine and arginine residues and facilitates interaction between different SR splicing factors. In addition to being critical for mRNA splicing, the SR proteins have also been shown to be involved in mRNA export from the nucleus and in translation. Two transcript variants encoding the same protein and one non-coding transcript variant have been found for this gene. In addition, a pseudogene of this gene has been found on chromosome 11. [provided by RefSeq, Sep 2010] (NCBI Entrez Gene Database, 6427)

Link: http://www.ncbi.nlm.nih.gov/gene/6427
Set type: interacting protein
Association: protein-protein associations from low-throughput or high-throughput protein-protein interaction data
Measurement: association by data aggregation

Genes (1843):
UBE2L3, RAB21, PRRC2A, MRPS11, SRRM2, TUBA1C, TJP1, PLRG1, GTF2I, SNRPE, HSD17B4, SRP19, STRAP, ANXA7, EXOC2, DNAJC7, C8orf33, NUP54, SSR3, MKI67, CSTF2, FYTTD1, NUDT21, DBN1, MRPL11,
CCT6A, RPL36AL, ZC3H13, BCL7C, SIN3A, HSD17B12, KRT6C, RPL3L, KIF11, SEC61A1, EIF4G3, POLR3D, SRP9, NEDD8, NDUFAF4, PEBP1, STRBP, THYN1, RPS13, BUB1B, BYSL, ENO1, LACTB, DMAP1, SYMPK,
PHF3, RPS19, NELFA, SMN2, RPL10A, SPRR1B, TMEM214, GTF3C2, RPP38, POFUT2, S100A9, TBC1D2B, CLP1, PCYOX1, BRD8, RBM12, ACOT9, FOXK1, KRT82, MGME1, GMDS, MRE11, NARS1, PSMC4, MYBBP1A,
RPL11, GNB4, NONO, CPSF3, SRP68, CPT2, PABPC3, OSBPL8, KRT3, MARS1, AP1B1, ZNF638, TFAM, NUP42, TRUB1, LDHA, ARRB1, EIF5A, RBM27, SLC25A10, RSL1D1, TSLIG3C, RPS27, XAB2, RPL13AP3,
NUDT16, TUBA3E, SCYL2, RPL15, ANXA2, PGAM5, MSH6, RPA1, ARF4, RIOK1, H2BC7, PEG10, CCDC124, UBC, CDK1, SLC25A18, ARF5, CHD4, SF3B2, NIPSNAP2, ZRANB2, MAPKAPK2, CELF1, AMPD1, COX17,
ESYT2, TMEM126A, NUP62, UQCRC2, RPS11, CENPV, PPP1R10, BUB1, HIP1R, NCOA5, HADHB, NUP214, GTF3C1, IQCB1, CEP164, CPSF4, GFAP, MARK3, NUP107, SNRPD3, WDR77, LARP4, EIF3B, PHGDH, TMED2,
RANBP6, PRPF8, PTCD3, PAK1, KRT80, RPS3A, SCAF1, INTS3, SGPL1, EIF2S1, CCNT1, CAMK2G, AGBL1, RFC3, DDX20, MCM4, TIMM23, CDK2AP1, AHSA1, METTL16, RPL17, TOGARAM1, RFC1, HMGB3, HEXIM2,
NDUFA5, PRDX4, GTF3C4, H1-3, PRDX6, DNAH1, DECR2, RBM4B, ROCK2, SRPK1, HNRNPL, DHX30, ACTB, XRCC6, NDUFS7, DNAJC9, SNRPG, KRT9, MRPL45, HNRNPK, COXFA4, NAT10, SEPTIN2, MLF2, DNAJB11,
DDRGK1, KCTD12, CWC15, GABARAP, NEK1, PICALM, PAK4, SACM1L, GSPT1, ATP5PB, AHCY, NFIC, EIF2AK2, CSDE1, METTL1, RPL27, HEATR4, PRKRA, AURKA, GNB1, TAF1, AIMP1, NCOR2, AKAP8, GART,
XPO1, UBB, SMC4, THOC6, PPIL4, HNRNPA0, RPL21, GTF3C5, MAP2K3, PRPF4, DSG1, HM13, HSDL2, EIF5B, KRTCAP2, CCT7, RBM4, ERI1, SAFB2, UBE2Q1, LAD1, PABPC5, SEH1L, RPS2, CUL3,
COPS3, RAB1B, NPM1, GAPDH, PRPF40A, MSH3, CNOT1, USP7, TFRC, PRPF19, KRT6A, ARFGEF2, RBBP5, BANF1, DIAPH3, VAT1, HPSE, PFKP, HDAC1, KARS1, FGFBP1, EXOC1, VDAC2, RPS9, MRPS27,
CCNB1, NUP43, MVP, EIF4A3, HSPH1, RPF2, PRDX1, RBM47, SUB1, NOM1, HNRNPU, NBPF8, CCT5, CCAR1, G3BP2, RPS16, LYZ, GLYR1, SRSF3, PRKN, UBA5, HNRNPA1, COPG2, NACA, EIF4A1,
ZFR, MARK2, DPY30, MAP2K2, LRRC15, ILF3, MAZ, TRMT61A, AKAP1, AKAP9, RDX, PIK3R4, ASB2, TUBB4B, CDC42, IPO7, CCDC106, DENND3, MAD2L1, TAOK1, EHD4, UBE2M, FHOD1, YWHAB, RPLP2,
HNRNPLL, PUM2, CLTCL1, HNRNPAB, DDX56, DIAPH1, RPS4Y1, HARS2, HSPA1B, SLC16A1, GEMIN4, NUDCD2, RBM43, PDCD6, TUBGCP2, DDB2, CEPT1, NUDC, LIG3, LSM2, DGCR8, CGN, THEM6, NOP58, EPB41,
EIF3E, PABPC4, TTC1, SRPK3, DYNC1H1, PCBP1, GOLGA2, ARSB, PPP1CC, SEC61B, TRMT6, CANX, HSPA7, CDC27, KRT14, CTSA, HSP90AB1, SRSF11, LETM1, EIF3A, XRN2, NDUFS3, POLR3A, ATG4B, POLR3E,
NIBAN2, POLR2I, LSG1, YARS2, ECPAS, PNKP, STAU1, FEN1, FXR1, TUBB6, WDR5, KPNA2, NOLC1, YTHDF2, PREPL, CLPB, LRRC40, NUSAP1, FLNB, PLEC, MAGOH, RBBP4, TOX4, GPC6, CHP1,
KHSRP, NCAPD2, AIRE, LANCL1, KRT76, DOK1, RBM28, TJP2, SF3A3, EIF4G2, EIF4E, SNU13, PSMD2, SHROOM3, PPIE, SNRNP27, PRPH, RPL24, FLG2, SF3B4, MCCC2, SEC31B, SSR1, DHX38, AP2B1,
PPARGC1A, PPIG, PIP4K2A, COX5A, CPNE3, ATXN2L, DHRS7, PRPF39, UPF2, PABPC1, NUP93, MYO1C, GTPBP10, SSB, ARHGEF1, PECR, EHD1, TOP1, IMP3, RFT1, TOE1, CHD7, YBX1, LUZP2, ARG1,
SERPINH1, ZCCHC8, RCC2, PNO1, ILK, KIF2C, MED4, RBMXL2, DNM2, NOP56, STUB1, RPS14, MRPS15, BCLAF1, HNRNPR, PGD, ACTBL2, PEG3, POLR3B, OLA1, HNRNPH2, AFG2B, HABP4, H2BC13, CLCF1,
TRIM56, GATAD2A, RBBP6, PSMB1, ELOB, RUVBL2, RRBP1, TUT4, POLR1A, CCDC86, TMEM205, KATNAL2, CDK12, H2BC17, SQSTM1, ASF1B, EIF3M, PSMC3, CDKN2AIP, BLM, XPOT, MATR3, ASCC3, NUP85, NUF2,
RPS4Y2, RPL23A, LRPPRC, INTS15, UBL4A, CRYBG1, GPKOW, INTS1, WIZ, KAT5, SHMT2, POLD3, FTSJ3, PATZ1, POLR2B, SNRPB2, SRP72, ACTL6A, SNRPA, AGO3, RBM15B, SFPQ, HMGB1, SYNGR1, CKAP5,
MRPL9, GEMIN2, EIF3F, CYB5B, RPL23, ATP5F1B, BRI3BP, CNBP, CIRSR, PHB1, ELOC, CUL5, ATM, FUBP3, SLC25A13, G3BP1, H3-3A, RPL7, POLR1G, SNRPD2, LIN7C, ATP1B3, HSPBP1, PSPC1, BTAF1,
VPS13D, SIRT7, ACAD11, ANKFY1, MRPL44, SNRPA1, EXOC5, COPS6, EXOSC2, SMC3, BCAS2, CTPS1, PDIA6, PRRC2C, SMC2, H2AC4, GRWD1, ATRX, FUBP1, NAP1L1, PPP2R1B, TUBB4A, CGGBP1, MRPL40, ATP6V1F,
BUD31, IGF2BP3, EIF3G, H2AC6, GNL3, ATP5F1D, STK3, CAVIN3, MRPS18B, SF3A2, H1-2, CUL2, LDLRAP1, PSMD3, TIMM50, RACK1, TOMM70, TSLIG3A, MYCBP2, TDRD5, TIMM10, AUP1, AHNAK, MRPS35, DPM1,
TRMT2A, PWP2, RAD18, DHX16, SNUPN, HNRNPUL2, NOC3L, ASF1A, H1-1, DYNC1LI2, CHM, RNASEH1, EIF2S2, PROSER2, TNPO3, MRPS18C, RPS4X, DHRS2, HCFC1, SRSF9, ARHGEF2, MED17, RNMT, HSPB1, NPLOC4,
KLHL12, PUS7, KRT85, KRT10, PSMD6, RPL4, INTS10, EDC4, RPLP0, EIF3K, MYO3B, RPA3, KRT24, ANKRD30B, KRT6B, KCNAB2, LSM7, YY1, KRT31, DIDO1, RPL32, SLIRP, CLPP, RPTN, PSMC6,
RPL22, BZW2, RPS6KB2, PHF5A, DDX54, LSM3, ATG7, MPHOSPH10, MAP1B, PPP1CA, DNAJA2, TFB2M, RPS10, NUP205, DIMT1, SUPT5H, TSR2, FLG, TAF9, RPL37, DDX39A, RPLP1, RPS17, HNRNPH1, DOCK2,
ATP5F1C, CIRBP, TUBA4A, ILF2, AAAS, RUVBL1, RALY, MARCKS, POLR3F, NMT1, BRIX1, CSNK2A1, TTBK2, BZW1, MAP1LC3A, MRPS22, AGO2, CSTF1, PPIA, HSPE1, SEPTIN9, RASSF1, MED1, CTNNB1, COPB2,
DSP, H1-4, SERBP1, CARM1, TUBB, CLTA, CTTN, POLDIP2, EPPK1, POLG, DDX39B, ACIN1, FAM162A, POP1, SDAD1, SEC24B, EXOSC3, DAZAP1, GM2A, PSMD11, KHDRBS1, NUP58, DDX46, CAD, GNB2,
NUCLEOLIN, NACC1, ATP9A, CHD6, HNRNPA3, SRP14, TMEM33, ENO2, COPB1, SYNJ2BP, RBM14, DDB1, MRM1, PLOD3, AAK1, MARCKSL1, EXOSC7, UBAP2L, SMARCA4, ATP6V1G2, TM9SF2, TP53, MYL6B, RPL14, RAB6A,
RACGAP1, POLR2A, ANAPC1, ZNF423, ENAH, FLNA, RPL38, TCP1, AIFM1, MICU1, EPHX1, KRT78, RBM12B, RPL10, COX6C, PRKAR2A, SUPV3L1, RPS29, PAIP2, RAD23A, FIP1L1, PDCD6IP, RPA2, HSD17B10, CWC22,
CDIPT, SPTAN1, GOLGA3, KRI1, DRG1, CAPZB, LUC7L3, DNAJC13, TOMM22, HSP90AA2P, EIF5A2, ZCCHC3, YAE1, CCT2, MOGS, HR, GRB7, ZC3HAV1, AIMP2, ADD1, MYO6, NRIP1, ATG2A, RPS18, CAVIN1,
HNRNPDL, LARP1, RNPS1, NASP, EIF3C, CFL1, CAPZA1, PSMD13, CDK9, ATP5MK, SEC22B, MLLT11, YAP1, SOX15, METTL17, PCNA, A1CF, CLASRP, RPL3, BAG2, TBL1XR1, EXOSC10, SIPA1L2, SSRP1, RBM8A,
CALD1, ZRSR2, HSP90AB2P, TAF12, RPN2, CSNK1A1, SPATS2L, ATG4A, POGZ, BUB3, COPG1, DDX27, MRPS14, EIF3L, RARS2, H2AX, ME2, CDC23, SMURF2, CMSS1, USP48, BICD1, C3, YLPM1, RBM19,
MRPS2, FOXK2, DSTN, HLTF, PCBP2, RASSF5, ARID1A, CYB5R3, EXOSC4, RPS7, OXSR1, LYAR, RECQL, API5, RFC5, RPL18, DLST, SFXN1, EMG1, STBD1, HNRNPC, RANBP1, CASC3, NUMA1, TECR,
MTHFD1L, JUP, TSG101, TUFM, IGF2BP1, ACAT1, DDX21, RTCB, CYP2C8, VASP, NCOR1, PTMA, SCO2, LSM12, ANAPC5, RPP30, AGO1, ELAVL1, AZGP1, SF3B1, RPS21, KYAT3, CAND1, PPP3CB, EIF4B,
HDAC6, PNN, BPIFC, MSH2, CHTOP, ATR, EXOC3, TCOF1, RAB5C, HDGF, RPS20, SERPINB4, RPL35, TSLIG2, IRAK1, CDC5L, MED16, ATP5PO, DDX5, MRPS12, SPTLC1, MTHFD1, PRMT1, PSMA1, ERLIN2,
TPR, PGRMC2, EEF1A2, SNRPF, STAT2, CLTC, XRCC5, STK4, PRDX3, ORC3, CDC40, GATAD2B, TRMT112, RBM17, NAP1L4, UBQLN4, ZNF787, PFKM, UHRF1, PRPF31, SLC25A1, SMARCA2, SRSF10, NBN, DNM1L,
CHCHD3, ACTR2, SLC25A3, CKB, PPP2CB, HSP90B1, NCBP1, PRKAG1, HSPA9, EIF3H, MRPS21, PUS1, FASN, ADNP, USP10, FANCI, CHD8, DIS3L2, NEK9, M6PR, AQR, RBM15, ARL8A, SDHA, PSMD12,
CHD3, H1-5, YTHDC1, PDLIM7, POLDIP3, RRP1, TXN, SF3A1, POLG2, STAT3, PYCR3, GULP1, RCOR1, PARVA, TOP2A, CALM1, KIF4A, HMGB2, RPL13, HSPA5, SYNE1, MTFMT, SMARCC1, EXOC4, RPL30,
MYH14, SLTM, TRIM45, SV2A, EPB41L2, WAPL, AAMP, TRIM25, SKP1, NR2F2, SRP54, TUBGCP3, TIA1, MAIP1, RBM45, CHEK1, E2F1, ASPH, KIFBP, POP5, S100A8, RBBP7, VPS33B, POLR1C, CSTA,
RPS15A, DUS3L, RPL12, RPL34, NFATC2IP, COL17A1, ABT1, GCN1, CDK6, ALKBH5, POLB, CUL1, MORF4L2, NELFE, MRPL12, KRT35, VIM, UTP3, RPS23, MRPL48, CDC73, THOC2, ZNG1F, KRT2, POLR3C,
DNAJA1, EPS8L2, SYNCRIP, DDX41, YWHAQ, RPL10L, MYO1B, MAP4K4, LUC7L, NDUFA13, NUP37, RARS1, STIP1, SCAF4, LSM14B, IARS1, MGMT, SETX, PFN1, ABHD12, RPS24, TF, RCN2, ASCC2, SUPT16H,
PGRMC1, UNC80, THUMPD1, ORC2, LAMP1, RPS26, POLR2H, DDX47, ARAP1, NOP9, PHB2, RPL28, MED13, CSK, RTRAF, ZC2HC1A, GSN, EED, DNAJC10, LAS1L, MRTO4, DDX6, TOP2B, SAFB, TMPO,
NCAPD3, H1-0, CDK3, RPL13A, WDR6, LARP4B, CHD1L, SRSF4, POLD2, KEAP1, WBP2, MTA2, EXOSC5, HNRNPUL1, SF3B3, ANLN, TBL2, DNAJA4, PCMT1, RRP12, EEFSEC, U2AF1, FTO, INTS14, CDSN,
EIF3D, U2SURP, DAD1, DYNC1LI1, RCC1, YWHAE, AZU1, DDX3Y, SRPRA, PSMC2, C18orf32, IRGQ, SRRT, GEMIN5, CPSF1, EPB41L5, AP2A1, UTP14A, RAD21, MRPS34, PPP6C, AGL, LIMS1, DKC1, DOCK1,
CPT1A, TRIM28, MED12, PAXIP1, LSM14A, NUP50, TARS2, RPS12, MLKL, MAT2A, DOK7, SDCCAG8, CCT3, YTHDF3, HNRNPCL1, GTPBP1, HNRNPD, PLK1, SDF4, UNC45A, MCM6, RPL37A, ATP5MG, LARP1B, MED23,
SLC37A4, CALR, DBR1, HNRNPH3, NELFB, DLGAP4, MPO, CDC16, ALB, TEX10, RANBP2, CAPRIN1, CELF2, CCDC9, TARDBP, CHERP, PBRM1, ST13, NDC80, NUP153, ALG1, SRPK2, SMARCA5, DTYMK, BAG4,
RAB10, SSBP1, MED14, PWP1, IQGAP1, MRPS31, SRSF5, RPL35A, TUBB2A, SERPINB3, TWF1, EEF1A1, MLH1, EML4, KTI12, TNRC6B, PDIA3, NAA38, NDUFA8, HDAC2, LRRC47, OAT, RPL36A, MAP1S, POLRMT,
H3-4, RCBTB1, DEK, NSRP1, ATP5F1A, MRPS23, GNA14, GID8, FKBP8, NOP53, CTSG, TUBG1, GSTP1, DCTN2, C1orf35, HDLBP, PKM, HNF4A, CSE1L, SLC25A12, DDX50, EIF3I, CLPX, DDX3X, PSMD1,
XPO5, RMDN3, ESRP2, GOLGA4, MCM5, EEF1E1, EIF4G1, MRPS7, RPS15, H2AC1, PARP1, PTRH2, CSTB, NR2F6, SSR4, P4HB, RAMAC, THRAP3, KRT33B, NCAPG, NOP16, KRT5, KRT16, FLNC, PPP2R1A,
MTPN, RAE1, PFN2, MTREX, COPS5, RAB11A, FBL, PTBP3, ABCF1, ATP2A2, UBTF, CSTF3, MRPS28, LUC7L2, RPL6, BAZ1A, SRSF8, FAU, DAP3, TSN, EXOSC6, IMPDH2, APBB1IP, SEC23B, CWC27,
CHCHD6, COBLL1, HACD3, ALKBH7, COLGALT1, ATIC, DOCK7, VARS2, HNRNPA2B1, RAB11FIP5, NDUFAF3, SCAF11, MRPS9, PELP1, CNP, HSPA4, NSUN5, FUS, TGM3, CWF19L1, NUP98, CLASP2, NUP35, KRT75, THBS1,
DDX55, GUF1, GABARAPL2, POLD1, GIGYF1, NCAPH, GARS1, XPO6, MAP4, HNRNPF, WDR33, TMX1, TPM4, USP39, CPSF2, SNW1, TNS2, PAICS, SMARCD1, RPS28, RBM3, MAX, ADD3, TMEM160, HYOU1,
SNRNP200, SRPRB, MRPS5, HSPA8, RPL31, POLE, NIPBL, KDM1A, UBE2B, PPP2R5C, ALDH1B1, CTNND1, VAPA, NUP160, MPP2, NR2C2, LRWD1, DNTTIP1, AP2M1, TLN1, MRPS16, PACS1, KRT71, LMAN1, MYC,
KLF16, NOP2, SNRNP40, SART1, RBMS1, PABPN1, SFN, BCL2L2-PABPN1, UFL1, STAG1, POLR2D, DARS2, KIF2A, C19orf53, MIF, FN1, ZC3H15, STOML2, PKN2, NOC4L, S100A10, LIN7A, MYL6, ETF1, CHLSN,
TRA2A, H3C2, NUP88, DGAT2L7P, SNRPC, SMARCB1, PRPF6, DHX8, CFAP410, HELLS, ACTR3, PARVB, VAMP3, DNAJC11, GTF2B, LMNA, RANBP9, LARS1, ZC3H4, DUT, RAB14, NXF1, RPL8, RNF2, WDR36,
BMS1, EWSR1, GPI, DDX23, SHOC2, ZNF512B, LYPLAL1, PABPC1L, GRSF1, CAMSAP3, YWHAZ, HEXIM1, ACLY, GTF2E2, GNB3, PRPF3, TRIP13, NUP188, KIF27, ZFP91, NCCRP1, SRSF1, XPA, IPO9, RFC2,
TAGLN2, RPS6, UBE2N, SPTBN1, NUP210, FERMT1, POP4, BARD1, FMR1, HKDC1, PYGL, TMED10, ZMPSTE24, KIF21A, RXRB, MCM3, SCN1A, YTHDF1, RPL26L1, AFG3L2, HSPA6, RBM25, IMMT, SMTN, SLC25A6,
H2BC12, RPL18A, H2AC7, MTAP, LGALS7B, HSPA12A, SLC1A5, SUPT4H1, EEF1G, ATP5PF, NUP155, GSDME, COX4I1, DDX1, SMU1, SREK1, NOMO3, IPO5, SRPX, RBM39, EPRS1, BUD23, FARSB, UCHL5, DCTN1,
MBD3, RAB7A, PDXK, MAP1A, EEF1B2, U2AF2, APOBEC3B, RAD50, AARD, HSPD1, GMPS, POLR2C, NUBP2, CHTF18, MNDA, DECR1, CNN1, VSIG8, MPG, PRCC, HARS1, TMEM109, RPSA, FANCD2, EHHADH,
BSG, DHX9, SF3B5, SLC3A2, TTK, LIG4, ETV6, HS2ST1, RPS8, ESF1, CSNK2A2, RBMX, RPS6KA4, LMNB1, TAF15, DEPDC7, MYLK2, ARCN1, ESR1, PPA1, ARPC2, TSLIG3B, TIAL1, SMCHD1, PEF1,
HIRA, PARP4, GNL2, PES1, TTN, DDX19A, KCNAB1, IFI16, TRIM21, TRIM24, SRSF7, TUBA1B, IK, MAGED2, POLR2E, NBR1, SLC25A4, LTV1, GAR1, ATG16L1, UPF1, NUDT1, CSNK2B, MTDH, ACTA2,
RASAL3, F8, SMARCAD1, MIDEAS, DHRS7B, TGM1, RPUSD2, TUBB3, COPA, PRP4K, MMS19, LRRC1, ATP5PD, PSIP1, CCNL1, HSPA4L, LMAN2, CTNNA1, MAGOHB, H2BC21, SLC25A5, NOP14, EPB41L1, ATG3, MAD1L1,
HNRNPA1L2, RPL36, EBNA1BP2, TUBB1, DDOST, RPL26, SON, PSMB5, CPSF7, NFKB1, CCDC59, QARS, EMD, SNRNP70, PCF11, TUBA3C, POM121, LIN28B, PNPLA6, TFPI, HTATSF1, KIFC1, HCFC2, NEDD4, GRB2,
GTF3C3, RING1, FARP1, PUS7L, EIF2S3, MRPL22, RPL7A, HP1BP3, DDX17, PRDX2, MYO15B, EP400, YBX3, ATP5MF, YTHDC2, RBM26, FAM186B, GTF2E1, SRSF12, NME1, ACTR1A, EEF2, HADHA, SLC1A3, PTBP1,
PRPF38B, CCT4, H1-10, PSMC5, UBA52, C1QBP, RBM34, LGALS3BP, H4C6, NOA1, HBS1L, MDN1, SRRM1, TRIM29, EFTUD2, ESR2, SAMHD1, AURKB, PRKDC, LRRC59, MED24, ZC3H11A, APEX1, KRT13, SEC24C,
TRA2B, TRAP1, SNRPB, SAP18, PDF, DHX15, CMAS, ATP1A1, RNASE3, SLC7A6, LONP1, RRS1, IQGAP2, GTPBP4, WDR62, PUF60, MYH9, RFC4, NSMAF, PATL1, ATXN10, XRCC1, MAP7D1, DLAT, PBXIP1,
CRNKL1, CCDC88C, CCDC85C, VRK1, NME2, RANGAP1, PSMC1, CPSF6, NSUN2, RO60, CCNL2, PYM1, SND1, ALDH3A2, KRT77, SLC25A11, BABAM1, HNRNPM, RPL19, RPL5, DHCR7, UBE2C, POF1B, CLINT1, FAR1,
DDX42, LSM1, PKP1, DNAH2, NIPSNAP1, BEND5, PNKD, SEPTIN7, SNRPD1, SMC1A, DIS3, CKAP4, SEC23A, DDX19B, UBA2, ACOT8, MAP2K7, RPS27L, BAX, NARS2, NCF1, PURA, FYCO1, EXOC7, RIF1,
TRIM41, GUCY2F, RBM10, HSP90AA1, IGF2BP2, KPNA1, ZC3H14, MOV10, ABCF3, METTL13, RPS25, VDAC1, CIZ1, DSG4, MDH2, DDX24, ACTN1, NELFCD, TFG, RPL29, TSR1, TRIP12, DHX36, RTCA, NCOA3,
ALMS1, RPN1, UQCRC1, FAM120A, BCAP31, RPS5, AFG2A, LSM6, RBM42, IQSEC1, SYNGAP1, RPS3, NSF, ACTC1, MORF4L1, PKP3, EEF1D, KRT1, PLOD1, KRT27, SMARCE1, RRP1B, THOC1, SUGT1, CCT8,
ZNF326, ACTN3, TMC1, KPNB1, NUP133, WDR18, MED27, ANK2, CCDC47, FASTKD2, DPF2, HSPA1L, ALYREF, SRSF6, AP3B1, SET, SMARCC2, NSUN4, INTS13, DARS1, TNPO2, GVINP1, LDHB, ADAP1, ERH,
PRKCI, KMT2D, DDX18, RPL27A, IRS4, RBM22, ATAD3A, INTS12, MCM2, SCAMP3, AUH, EIF4H, S100A7, DROSHA, CHCHD1, DLD, CAPG, NOB1
